Organism: Homo sapiens
Source: Harmonizome dataset DISEASES Text-mining Gene-Disease Association Evidence Scores
Set type: disease
Association: gene-disease associations from automated text-mining of biomedical literature
Measurement: association by text-mining

Genes (668):
IL1B, MMP8, SERPINF2, HSPB7, IL1A, TNFRSF11B, TNFSF11, TNF, MMP1, CRP, IL6, TLR2, CTSC, TLR4, CXCL8, MCM8, MMP9, CD79A, TIMP1, LTF, MMP2, CD4, ELANE, GUSB, FN1,
ACP3, SMARCA4, MMP3, MPO, SMARCA2, HSPD1, ALPL, ALPG, ALPP, PTGS2, MMP13, JMJD6, CCL2, ICAM1, CAMP, GIN1, IL10, CTSG, FCGR2A, IL1RN, IL4, CST4, LYZ, NFATC1, TIMP2,
TGFB1, GOT1, TRIM25, JUN, LPO, GOT2, RUNX2, BGLAP, IL17A, CA8, MMP14, AMELY, KLK11, CTSK, ALB, AMELX, MAPK8, BMP2, IBSP, VDR, NT5M, RALA, C5AR1, CTSB, GLT6D1,
DEFB4A, PLG, GPI, CTRL, CD68, PDGFB, KCNK6, CA9, OSM, ITGAM, F2RL1, SLPI, DEFB1, ANTXR2, CXCL10, FGF2, FPR1, SERPINB2, IL18, CCL3, CEMP1, SELE, SOD2, DEFB103A, FOS,
CCL20, CCN2, FERMT1, CSN1S1, CD19, CAT, DEFB103B, NFAT5, TREM1, LAP3, S100A8, DEDD, DEFA3, HMOX1, HSP90AB2P, TSPO, SPP1, NOTCH1, GFRAL, TRAF6, DCN, ITGAL, SP7, VCAM1, SERPINA1,
CASP3, FGF7, S100A9, IRAK1, RBSN, DPP7, CTSS, BSG, CCT8, FDPS, CCR5, BPIFA2, LBP, INS, HEXD, CD83, FOXP3, TF, MMP7, CCL5, TLR9, KNG1, UBXN8, CST3, PCNA,
SELL, AMBN, CA6, CKAP2L, CCL13, HMGN2, ADSL, BRINP3, CLPB, TMEM258, CTSL, ARPP21, TAC1, KPNA5, CALCA, DEFB104B, NOD1, CSF2, IL11, PRTN3, MYD88, OPRPN, DCSTAMP, TLR1, C1QB,
CD209, PTH, CD40, IL23A, AGER, NLRP2, MORN2, RETN, CD40LG, LEP, OCSTAMP, CD86, BGN, PTGES, HAX1, OSBPL10, ENAM, IL2, CCT3, MBOAT7, FMO1, UTP3, HMGB1, MUL1, TNFRSF1A,
GAPDH, ACTG1, IL12B, MGAM, FLNA, MOAP1, STAT1, NLRP3, CALCR, KCNK1, HPR, MCAM, NAMPT, CTSD, LTA, ACTB, LYZL2, ABHD12B, AP3B2, CLDN15, FAM20A, NELFCD, NFKBIA, HP, RHBDL2,
DPP4, TNFSF14, NPS, BMP3, HBA2, PTGER4, SPARC, HBA1, PLAU, AKT1, HLA-C, ITGB2, HGF, IL6R, MPZ, CD69, ACTR3, FBXO38, F2R, CHRNA4, WHAMM, NFKBIL1, SOCS3, CXCL5, CCR1,
CDYL, NFKBIE, MAPK3, NOS2, GPX1, CP, PADI2, CCR2, TBX21, GPX5, PAXBP1, SERPINE1, CLU, CXCR2, GPX4, PLAT, IL1R1, ADGRE1, VEGFA, CAMTA1, FDCSP, DEFA1B, DEFA1, PARP1, ITGA11,
TIMP3, NR1I2, HDC, CD80, ACAP3, CARD17P, CTLA4, C3, PRSS21, GATA3, HLA-A, CCN1, PTGS1, SERPINA5, NIN, THNSL2, CA2, PTGES3, IRAK3, CAP2, GP2, CXCR3, ENO2, AIM2, VWF,
NFKBID, CD44, B3GAT1, DLX5, RGS12, IL15, TIMP4, DGKD, STAT3, HS3ST3B1, FCGR3A, IL17F, APOE, CMA1, LMBR1, NCAM1, LPAL2, CHORDC1, TNFRSF1B, FCGR3B, SPG7, TLR5, CA1, GLB1, SELP,
TUBB4B, ABO, SDC4, BMP7, LY96, SEMG1, CLNK, CD34, OAZ1, MAPK14, PAQR7, KRT23, SLC9B2, SOS1, TNC, SIGLEC15, MIR146A, FBN1, OAT, SOS2, CXCL1, IGF1, CD180, IL17RA, CSF1,
ITGA2, RNPEP, CABIN1, SVIL, FASLG, CXCR1, CDH1, CCL4, CA5A, IFNGR1, CHID1, MMP12, CST2, ITGA6, SDC2, CD5, SLC36A3, ITPKA, CREB1, KPNA4, IMPA1, CCT6A, TSPAN7, CXCL12, CD1A,
PADI4, FBL, FMOD, IKBKE, ITGB1, AMTN, HSP90AA1, AMY1A, AMY1B, AMY1C, PTGES2, GC, LACTB, F8, FERMT3, PLA2G7, PPIA, PXN, IL2RA, VAMP3, MKLN1, VIP, CCL23, MIR203A, PLA2G1B,
ATP13A1, THRB, HACD1, F12, PELI1, NOD2, A2M, MAP1LC3A, ANXA5, SMR3B, COL1A1, SOX14, ST13, MMP26, ACER3, CAP1, TGM2, UHRF2, IFNGR2, TMEM131, NPB, CXCL11, CEACAM7, KPNA3, FBLL1,
ZNF675, IGHA2, ESR1, NCR2, NEK4, FPR2, OCLN, FCGR1A, MMP10, BOP1, TWSG1, STAT6, IL6ST, CMKLR1, CASP8, SLC52A3, PEF1, WASF3, DNTT, MOGS, TNFRSF11A, TGFB2, IL34, IL33, SLAMF7,
GALE, FURIN, FCAR, CSTA, GALNS, GDF11, MMAA, SERPINH1, SOCS2, RIN2, NGFR, CSHL1, CMC1, SLC37A4, ABCC9, VPS11, ANTXR1, PIMREG, OR5K1, HRAS, HAVCR1, SPAG5, MCF2, COPB1, ITGA5,
AGRN, SLC2A10, LOX, SLC71A1, CD7, CDH5, BAG6, MIB1, DNAJC5, MGP, IK, SNRPD2, AZU1, ADGRB1, CYP2C9, MDK, NOVA2, NPY5R, CD38, FBXO2, PRB2, DNPH1, DPYS, CLEC2A, RPAP3,
ERCC8, USB1, TIA1, PLCB1, NPY1R, PIK3CG, CCL3L1, SLC20A2, TBX22, CMAS, CTPS1, LGMN, CFB, IL1R2, SMAD3, PTGIR, DUOX1, TMBIM6, GPX3, CDIPT, PPAN, GLA, PRSS50, CNOT1, ADAM8,
SPINK5, DSPP, COL1A2, ERCC6, MANBA, KLK7, UROS, PYM1, ZBTB48, ENO3, IL13, KLK4, IDUA, NRG1, NLRP6, NAGPA, CILK1, MYOM2, FLCN, TGM1, ITM2B, SLC17A5, INHA, IL19, SLC23A1,
CCL11, CCR3, STAC, TBX1, GDF5, BIN3, KRT14, GFAP, MSLN, MAP9, MMP25, MMP28, MICA, DLL1, COL3A1, IL12RB2, AAAS, DKK1, DUOX2, AJAP1, LCN1, EDA, SMAD7, MIXL1, ABCB1,
CCL7, PTER, PRF1, CIITA, INSC, THBS2, AR, CYP2R1, MED12, HSF4, AREG, IFNL1, GRAP2, APPL1, GZMB, PGF, CDKN2B, ODC1, TNFSF13B, APOH, AZGP1, EPHA4, H2BC26, H2BC18, LAX1,
H2BC1, H2BC9, H2BC5, CSF3, ALLC, LPP, LDHAL6A, IL12A, LMNA, MED28, H2BC4, H2BC7, PIGR, PLCG1, NELFE, CHI3L2, DOCK8, AGPS, LAMP3, COL4A1, CD1D, SLC2A1, AIFM1, ESAM, TMPO,
GADD45B, TYR, LCP1, KRT10, CCNB1, COTL1, CCL4L2, FUT4, B2M, TP53, GAGE12F, CCL4L1, HLA-DRB1, CA14, IGFBP5, CAV1, MAP3K5, CD33, FCGR2B, DYNLT1, IRF8, CXCL3, WNT10A, ADAMTS2, LMX1B,
RTN4R, CR1, HGFAC, VCAN, F11R, THPO, PITX1, ETS1, GPANK1, STAM, EGR3, S100A2, CA3, SAT1, NPTXR, CSF2RB, CA13, RGS10

Gene set: periodontal disease
